# sarcolemma

Organism: Bos taurus
Source: Gene Ontology annotations
Aspect: cellular component
Evidence codes: IBA biological aspect of ancestor; IDA direct assay; IEA electronic annotation; ISS sequence or structural similarity

The outer membrane of a muscle cell, consisting of the plasma membrane, a covering basement membrane (about 100 nm thick and sometimes common to more than one fiber), and the associated loose network of collagen fibers.

Genes annotated directly (10):
- ACTN1 (actinin alpha 1): located in, ISS
- AQP1 (aquaporin 1): located in, ISS
- CAV1 (caveolin 1): is active in, IBA | located in, IDA PMID:12502561
- CAV2 (caveolin 2): is active in, IBA | located in, IDA PMID:12502561
- CAV3 (caveolin 3): is active in, IBA | located in, IDA PMID:12502561; IEA
- DES (desmin): is active in, IBA | located in, ISS; IEA
- DYSF (dysferlin): located in, IEA; ISS
- SGCG (sarcoglycan gamma): located in, IEA | is active in, IBA
- SLC8A1 (solute carrier family 8 member A1): located in, ISS
- SNTA1 (syntrophin alpha 1): located in, IEA | is active in, IBA

Genes annotated directly: located in, IEA (44):
A0AAF6YHR7, AHNAK, ANK3, ANXA1, ATP1A2, ATP1B1, ATP2B4, BGN, CACNA1C, CACNA1S, CACNB1, CACNB2, CAMK2D, CAVIN4, CDH2, CIB2, CLCN1, COL6A2, DMD, FLOT1, ITGB1, KCNB1, KRT19, LAMA2, LAMP1,
MYOT, NOS1, PDE9A, PLEC, POPDC1, PPP3CA, PPP3R1, SCN5A, SGCA, SGCE, SGCZ, SLC2A4, SLC8A3, SLMAP, STAC, STAC2, STAC3, UTRN, VCL

Genes annotated directly: is active in, IBA | located in, IEA (7):
- TRIM72 (tripartite motif containing 72)
- SGCD (sarcoglycan delta)
- DAG1 (dystroglycan 1)
- SGCB (sarcoglycan beta)
- CIB1 (calcium and integrin binding 1)
- SYNM (synemin)
- ATP1A1 (ATPase Na+/K+ transporting subunit alpha 1)

Genes annotated directly: is active in, IBA (7):
ALOX12 ANXA5 ANXA8L1 POPDC3 RYR1 RYR2 SSPN

Genes annotated directly: located in, ISS; IEA (4):
- AQP4 (aquaporin 4)
- CACNG1 (calcium voltage-gated channel auxiliary subunit gamma 1)
- FXYD1 (FXYD domain containing ion transport regulator 1)
- SLC2A5 (solute carrier family 2 (facilitated glucose/fructose transporter), member 5)

Further genes annotated to more specific terms (13):
- ANK2 (ankyrin 2)
- BIN1 (bridging integrator 1)
- CACNA2D1 (calcium voltage-gated channel auxiliary subunit alpha2delta 1)
- CACNB3 (calcium voltage-gated channel auxiliary subunit beta 3)
- CACNG4 (calcium voltage-gated channel auxiliary subunit gamma 4)
- CACNG6 (calcium voltage-gated channel auxiliary subunit gamma 6)
- CACNG7 (calcium voltage-gated channel auxiliary subunit gamma 7)
- CAPN3 (calpain 3)
- KCNJ2 (potassium inwardly rectifying channel subfamily J member 2)
- PPP3CB (protein phosphatase 3 catalytic subunit beta)
- SCN1A (sodium voltage-gated channel alpha subunit 1)
- SCN2B (sodium voltage-gated channel beta subunit 2)
- STBD1 (starch binding domain 1)

Identifier: GO:0042383
Parent terms: is a plasma membrane
Child terms with annotated genes: T-tubule (29)
